Set: Weill-Marchesani syndrome
Species: Homo sapiens
Database: Enrichr library Rare Diseases AutoRIF Gene Lists
Set type: genes associated with a disease
Resource: https://amp.pharm.mssm.edu/geneshot/

Genes (42):
TGFB1, POLE, FURIN, RAN, CERS3, LPO, CBS, RECK, SMAD1, PPL, SDC2, MVP, ADAMTSL1, ADAMTS2, TGFBR2, LTBP2, SMAD6, CCN2, ACD, LTBP1, ADAMTS13, SLC7A6OS, CPE, SMAD2, ADAMTS10,
FBN2, GDF6, ADAMTS6, ADAMTSL2, FBN1, SMAD4, LTBP3, ADAMTSL4, CYP1B1, EGF, ADAMTS1, ADAMTS17, FBN3, ADAMTSL3, ADAMTS20, MYOC, TNF
